Organism: Homo sapiens
Source: Harmonizome dataset GeneRIF Biological Term Annotations
Set type: biological term
Association: gene-biological term associations from literature-supported statements describing functions of genes
Measurement: association by literature curation

Genes (15):
APC, AR, ATM, BACH1, CDKN2A, HDAC3, IL10, NMI, NOTCH1, PIN1, POLB, PTH, RPS6KA3, TP53, XPO1

Gene list: transcriptionindependent
